# Optic atrophy 1

Organism: Homo sapiens
Source: Enrichr library Rare Diseases AutoRIF ARCHS4 Predictions
Set type: genes associated with a disease
Resource: https://amp.pharm.mssm.edu/geneshot/

Genes (200):
ABHD12 ABR ACADVL ACO1 ACO2 ACP2 ADAM15 ADIPOR2 AGAP3 AGPAT3 AKT1 AKT1S1 ALDH4A1 ANAPC2 ANKRD52 ANXA11 AP1B1 AP1S1 AP2M1 AP3D1 APH1A APLP2 ARF3 ARHGEF11 ARL8A
ATG9A ATP2A2 ATP6AP1 ATRN ATXN7L3 BCL2L2 BLTP2 BOK BSG CAMTA2 CAPNS1 CD81 CDC37 CDC42BPB CDK16 CENPB CEP170B CERS2 CHMP4B CLPTM1 CLTB CLUH COPG1 CRAT CRTAP
CTIF CTNNA1 CYFIP1 DAB2IP DAPK3 DCTN1 DLST DNAJB2 DNAJC5 DUSP3 DVL1 EIF4G1 EIF4H EPHX1 ERF ESRRA FAM168B FLII FLOT1 GAA GABARAPL1 GANAB GBF1 GIPC1 GLUD1
GNB1 GNB2 GNL1 GNS GRINA GRN GSN HDLBP ILRUN INF2 INPPL1 INTS1 ISOC2 ISY1-RAB43 ITPK1 KIF1C KLC2 LAMP1 LDHD LMNA LONP1 LRP1 LRRC59 LYNX1 MAN1B1
MAP2K1 MAP4 MAPKAP1 MAPKAPK2 MFN2 MGAT1 MGAT4B MINK1 MOGS MPRIP MRAS MTCH1 MYO1C NACC1 NACC2 NAGLU NDST1 NELFB NEURL4 NFE2L1 NOMO1 NOMO2 NOP9 NUCB1 OGDH
OGFR P4HB PACSIN2 PC PCYT2 PDXK PIP5K1C PKM PLD3 PLEKHM2 PLXNB2 PNPLA6 POR PPP1R12C PPP3R1 PRKACA PSAP PTPA PXDC1 RAB1B RAB35 RAB5C RAD23B RNH1 RP11-343C2.11
RXRA SBF1 SCAF1 SCYL1 SDF4 SEC61A1 SH3BP5L SIRPA SLC12A4 SLC27A4 SLC38A10 SLC39A7 SLC4A2 SMG5 SORT1 SPTAN1 SQSTM1 SUPT6H SURF4 SYNPO SZRD1 TAOK2 TBC1D9B TEF TFE3
TMBIM1 TMEM127 TMEM129 TMEM184B TMEM63B TOLLIP TOM1 TOM1L2 TPCN1 TPD52L2 TRIP10 UPF1 USF2 USP19 USP5 VCP WBP2 WDR81 YKT6 YWHAG ZBTB47 ZC3H7B ZCCHC24 ZDHHC5 ZER1
